positive regulation of cardiac muscle contraction
Canis lupus familiaris, Gene Ontology annotations

Any process that increases the frequency, rate or extent of cardiac muscle contraction.

Identifier: GO:0060452
Parent terms: is a positive regulation of heart contraction; is a positive regulation of striated muscle contraction; is a regulation of cardiac muscle contraction
Regulates: positively regulates cardiac muscle contraction
Aspect: biological process
Evidence codes: IEA electronic annotation

Genes annotated directly (3):
- RGS2 (regulator of G protein signaling 2): involved in, IEA
- ACE2 (angiotensin converting enzyme 2): involved in, IEA
- KCNQ1 (potassium voltage-gated channel subfamily Q member 1): involved in, IEA
